scleritis
Rattus norvegicus, Rat Genome Database disease ontology annotations

Refers to any inflammation of the sclera including episcleritis, a benign condition affecting only the episclera, which is generally short-lived and easily treated. Classic scleritis, on the other hand, affects deeper tissue and is characterized by higher rates of visual acuity loss and even mortality, particularly in necrotizing form. Its characteristic symptom is severe and general head pain. Scleritis has also been associated with systemic collagen disease. Etiology is unknown but is thought to involve a local immune response. Treatment is difficult and includes administration of anti-inflammatory and immunosuppressive agents such as corticosteroids. Inflammation of the sclera may also be secondary to inflammation of adjacent tissues, such as the conjunctiva.

Identifier: DOID:13452
Synonyms: episcleritis; necrotizing scleritis
Parent terms: is a scleral disease
Evidence codes: ISO sequence orthology

Genes annotated directly (2):
- Dnase1l3 (deoxyribonuclease 1L3): ISO from ClinVar PMID:25741868
- Tnf (tumor necrosis factor): ISO PMID:23177360
